cold-induced sweating syndrome
Homo sapiens, DISEASES (Jensen lab), knowledge channel; confidence from 1 to 5

A syndrome that is characterized by profuse sweating induced by cold ambient temperature.

Identifier: DOID:0060294
Synonyms: CISS; CNTF receptor-related disorders; cold-induced sweating; Crisponi syndrome; Sohar-Crisponi syndrome; tetanoform muscle contractions with characteristic face, camptodactyly, hyperthermia, and sudden death
Parent terms: is a autosomal recessive disease; is a syndrome; is a Fever; is a Facies; is a Hyperhidrosis; is a Congenital Hand Deformities; is a Trismus; is a Sudden Death; is a Dyskinesias

Genes annotated directly (2):
- CLCF1 (cardiotrophin like cytokine factor 1): confidence 5, MedlinePlus
- CRLF1 (cytokine receptor like factor 1): confidence 5, MedlinePlus
